'de novo' IMP biosynthetic process
Candida dubliniensis CD36, Gene Ontology annotations

The chemical reactions and pathways resulting in the formation of IMP, inosine monophosphate, by the stepwise assembly of a purine ring on ribose 5-phosphate.

Identifier: GO:0006189
Synonyms: 'de novo' IMP anabolism; 'de novo' IMP biosynthesis; 'de novo' IMP formation; 'de novo' IMP synthesis
Parent terms: is a IMP biosynthetic process
Aspect: biological process
Evidence codes: IEA electronic annotation

Genes annotated directly (3):
- ADE2 (phosphoribosylaminoimidazole carboxylase): acts upstream of or within, IEA
- ADE5,7 (bifunctional aminoimidazole ribotide synthase/glycinamide ribotide synthase): acts upstream of or within, IEA
- ADE6 (phosphoribosylformylglycinamidine synthase): acts upstream of or within, IEA
